Transcription factor: NR5A2 (nuclear receptor subfamily 5 group A member 2)
Species: Homo sapiens
Database: ChEA3 tissue library, breast
Content: genes co-expressed with the factor in samples of this tissue

Co-expressed genes (300):
ZNF556 PSPN ANKLE1 TMEM239 PRR23C FFAR1 ZNF483 SV2C CCL16 C2orf81 AGMAT ACBD7 OR7D2 AICDA RP11-307A17.2 HUNK ZNF345 RP11-480I12.9 ZNF321P DRAXIN TTC16 ART4 RP11-58E21.1 SLC47A1 MTCO1P25
IDO2 MORN3 RP11-486A14.1 ZNF765 ZNF674 LRRC36 AP006285.1 AP006285.2 BNIP3P28 SLC27A5 ZNF844 RP11-809N15.3 DCDC1 RP11-111M22.2 SLC36A2 CA5A PRND ZNF774 KIAA2012 ATP1A4 RP11-365F18.3 GEMIN6 EXD1 MTND2P12 ACOXL
FFAR4 ATP1B4 SNX29P2 CHST6 BSND SIGLEC8 FAM153B ZNF726 CNR2 PMCHL1 CFAP221 RNF125 ZFP14 LRRC19 FUT2BP RP11-124D2.7 SCAI SERPINA10 ZNF283 NMNAT1 ZNF383 NPFFR1 NPAP1 BRDT SMG1P7
NANOG CFAP300 LRRC74B AKAP5 MCF2L2 SLC4A5 CCNB3P1 DAPK2 HYKK RHBG RP11-386I23.1 FAM221A CTD-2192J16.17 DACT3 CCDC38 SLC51A FCRL2 HTR3B CFAP97D1 AGBL1 ZBTB8B TCEANC2 EFCAB11 CA14 TCF23
CIBAR1P2 ZNF835 MS4A4E RP11-644F5.10 MYL10 RP5-1198O20.5 OLAH ELOCP33 C5AR2 AC063976.7 HOGA1 ZNF829 ZNF583 RP4-701O16.5 LRTOMT UQCRHL AP4S1 MS4A10 SLC25A34 CTD-2547L16.3 EID2B ZIK1P1 RAD9B UBE2L5 LRRC34
DLEU1 GALR1 IL12RB1 SLC26A8 RPL21P135 AC016712.1 RP11-548K12.5 ANKS4B CRPPA RP11-820K3.3 OPRD1 ZNF665 TMEM236 RILPL2 DUSP19 LRRN4CL RP11-266I3.1 RP11-169L17.3 SEC14L6 BCL2L15 KSR2 RP11-617J18.1 ZNF716 SWSAP1 TMEM169
PRDM7 ZNF843 RP11-339B9.1 NLRP12 RP11-646I6.3 AC025335.1 TLCD2 AC110926.4 FOXL2NB RP11-444E17.6 LRRTM4 FBXO48 CTB-134H23.3 MDS2 PDE6A BCL2L14 CLNK ZNF554 ZNF713 DDX25 PPP5D1P ASPA MSANTD1 ZNF225 HSP90AB7P
WDR17 LDLRAD1 RP11-231P20.2 OLA1P3 WDR93 MYOZ3 IZUMO1 TVP23C NKAP IGHVII-20-3 MRLN C2CD3 ZNF793 METTL2B SAG ZNF90P3 FUT1 ZNF566 GUSBP5 ZNF850 LRRC37A9P CCDC158 ZNF470 PSMD10P2 PNLIPRP1
HAP1 ZNF684 AZU1 RP11-15G8.1 LRRC2 ASB18 AS3MT BMPR1A OTUD6A DHODH DNAL1 LRRC57 LILRA5 BEST1 ZKSCAN7 TSSC2 CNBD2 LCTL ZSCAN22 METTL6 APOC1P1 SLC5A5 TBXA2R ZNF605 LRRD1
RP1-296G17.3 ATCAY KCNE1 CRIPTO KIF6 DGKB RSPH10B2 UGT1A1 PLCXD1 FBXO43 RP11-1016B18.1 CEACAM22P FRMPD1 TTLL9 MAGEB10 GPR82 RP11-74M13.4 FBXO36 ACTG1P9 HRH4 HAMP AC008072.1 GRIK2 ZNF620 HYAL4
RP11-2I17.1 VAV1 ITK ZNF100 C8orf34 RP11-308D16.2 FAM74A4 HSPE1P10 ZNF738 TMEM116 PRXL2C HEATR4 AMD1P4 RP11-10O17.1 RPL21P122 TMEM266 BNIP3P37 SLC24A4 DUX4L19 ZNF675 RP11-209M4.1 UNC13C ZFPM2 MTND4P30 ZNF724
HNF1A RFTN2 MRPS17P1 GTF2IP11 CCDC30 FCAR PLA2G4C RP11-153I24.5 RPS6P20 BBS5 CRIPTO3 SPIB DNAI4 C2orf80 ZNF490 KCNJ10 ZNF891 UPB1 SCN3B PCDH11Y RAD51D CYP17A1 NLGN4Y MRNIP KIR3DX1
